Organism: Homo sapiens
Source: ChEA3 tissue library, endocrine glands
Content: genes co-expressed with the factor in samples of this tissue

Co-expressed genes (300):
PPY2P, GRK1, BTBD17, SIGLEC7, FBF1, ACOX2, ENTREP1, ARVCF, EMID1, GLB1L2, DOC2GP, STK25, CYP4F32P, IFT140, LLGL2, PLA2G4F, CAMSAP3, NYNRIN, ESRP2, WNT3A, SLC16A11, LGI3, CLDN9, RBBP8NL, SYCE1,
TP53I11, ABCA3, PLEKHG3, NMU, MYH3, CWH43, TSPEAR, TBX22, CERS4, SMO, INPP5J, TSC2, TTYH2, ANXA9, TOM1L2, GGT7, ARHGEF16, TRPC2, IL22RA1, RALGPS1, GSTM2, ZMYND11, RECQL5, ANO7L1, MAPKBP1,
MMP15, ACAD8, INPPL1, ZBTB4, IYD, WDR6, ZMIZ2, MAPK15, ABI3BP, IGFALS, PROM2, CGN, SALL3, IER2, LAMA5, GGTLC1, PRSS8, RCBTB1, ESPNP, MLLT1, FAAH, RERE, PRSS16, ITLN2, ABO,
MTARC2, MINDY1, ALKAL1, ARHGEF19, VPS16, USP20, TNK1, PPIL2, C11orf52, DUOXA2, POU2AF3, SLC12A4, ESM1, TSPOAP1, CYB561, AIF1L, ATP1A1, AFAP1L2, PRUNE1, CAPSL, RP11-12A20.4, MAP7, RASSF4, PBX2, TARDBPP2,
CSRP1, GOLGA8J, EGR1, EVPL, CABIN1, CBX7, ZNF204P, TMEM37, SEPTIN8, BNIP3P17, SH3GLB2, LRCH4, PPARD, LRRC75B, PAX8, SLC35D2, CNKSR1, BCAM, CDC50B, RHPN1, GORASP1, PATZ1, AKT1, ZNF664, CTD-3187F8.6,
PLEKHB1, EFS, ATN1, AF186192.5, PRR12, VANGL2, FHDC1, GRIK5, CITED2, FHIP2B, PLEKHH1, SLC25A23, CTD-2331H12.5, TMEM129, RUSF1, PRRG2, GSE1, PSD4, RP5-1187M17.10, AGAP3, MLLT6, ZNF76, RORC, AKT2, WWC1,
CCN1, N4BP3, PTPN21, SLC25A42, ACTR1B, PPFIBP2, CDRT15P14, SNTA1, H1-0, NR4A1, ERBB2, ILDR1, OR6R1P, PRSS22, SEMA3D, PRKCSH, BFSP1, ATP4B, EPCAM, MYH14, ARHGEF4, ODAD4, DMTN, GOLGA8N, IQCE,
RCAN2, ZBTB42, MTCH1, CUX1, PKNOX1, TLE5, HSFX1, HOOK1, SPINT2, CAPN9, HID1, B4GALNT3, BCL2L2, SEPTIN5, DLG3, PRPF40B, CASC3, RAB5B, SACK1H, RAB11FIP3, ZBTB22, VPS26B, NINL, TCEAL2, ZC3H7B,
ENPP4, RAB17, KCTD10, ZDHHC1, KIFC3, PRKCD, PIGO, CDS1, PDE4A, MROH6, QRICH2, TEAD3, KCNIP3, RTN3, CALCOCO1, CCDC187, SLC4A4, RAB11B, PLEKHG6, CD9, RAF1, YJEFN3, MARK2, TMEM125, ESYT3,
TLE2, PRDM11, SLC6A13, NFIC, ADGRL1, PCP2, PLVAP, PEBP4, PPP1R12C, ATP13A1, GAA, DGCR2, AC093838.4, PHC1P1, TEX261, RING1, PYGO2, ZNF467, TLE6, AC000095.9, TJP3, PRDM16, MINK1, AC136352.3, FBXW4,
LAG3, CTDSP2, KRTCAP3, CNNM3, PTPN23, CLDN4, CIC, C2CD5, ZNF692, PTMS, TMTC2, SUN1, CIRBP, PAN2, SRRM2, CMTM4, SYK, ATP6AP2, USF2, DDR1, HCG4, ZNF837, CCDC92, HIP1R, KCNH3,
AQP5, RP11-685B14.3, MEF2D, KSR1, MYO15B, ENPP5, BX842568.2, ATP5PBP5, FBRS, CRB3P1, GOLGA8Q, HOOK2, PHF2, CHD3, RBM11, LMTK1, SLC10A4, DUOX1, SEPTIN4, ST14, EFCAB14, NRBP2, TJP2, SLC37A1, TBCD

Transcription factor: EBF4 (EBF transcription factor 4)
